x-linked recessive inheritance
Homo sapiens, Harmonizome dataset HPO Gene-Disease Associations

A mode of inheritance that is observed for recessive traits related to a gene encoded on the X chromosome. In the context of medical genetics, X-linked recessive disorders manifest in males (who have one copy of the X chromosome and are thus hemizygotes), but generally not in female heterozygotes who have one mutant and one normal allele. (Human Phenotype Ontology, HP_0001419)

Link: http://compbio.charite.de/hpoweb/showterm?id=HP:0001419
Set type: phenotype
Association: gene-phenotype associations by mapping disease genes to disease phenotypes
Measurement: association by data aggregation

Genes (111):
ABCB7 ABCD1 AFF2 AIFM1 ALAS2 ALG13 AR ARHGEF6 ARHGEF9 ARSL ARX ATP2B3 ATP6AP2 ATP7A ATRX AVPR2 BCAP31 BRWD3 BTK CACNA1F CD40LG CFP CHRDL1 CLCN5 CLIC2
COL4A6 CUL4B CYBB DKC1 DMD EDA EMD F8 F9 FANCB FGD1 FGF16 FHL1 FLNA FOXP3 FRMD7 GATA1 GJB1 GK GLA GPC3 GPR179 GRIA3 HCFC1 HDAC8
HPRT1 HSD17B10 IDS IGBP1 IGSF1 IKBKG IL1RAPL1 IL2RG IQSEC2 KDM5C L1CAM MAMLD1 MBTPS2 MECP2 MED12 MID1 MTM1 NAA10 NDP NEXMIF NR0B1 NSDHL NYX OCRL OFD1
OPHN1 OPN1LW OPN1MW OTC PAK3 PDHA1 PGK1 PHF6 PHKA1 PHKA2 PIGA PLP1 POU3F4 PQBP1 PRPS1 RAB39B RAB40AL RPGR SAT1 SERPINA7 SH2D1A SLC6A8 SMC1A SMS STS
SYN1 TAF1 TAFAZZIN TIMM8A TRAPPC2 UBA1 UBE2A UPF3B WAS ZC4H2 ZNF81
